Organism: Rattus norvegicus
Source: Rat Genome Database disease ontology annotations
Evidence codes: ISO sequence orthology

Genes annotated directly (2):
- Agk (acylglycerol kinase): ISO from ClinVar PMID:22284826
- Skic3 (SKI3 subunit of superkiller complex): ISO from OMIM; ISO from ClinVar PMID:16199547

Disease: trichohepatoenteric syndrome 1
A trichohepatoenteric syndrome that has material basis in homozygous or compound heterozygous mutation in the TTC37 gene on chromosome 5q15.
Identifier: DOID:0111415
Synonyms: SKIC3-RELATED CONDITION; THES1; TTC37-RELATED DISORDERS
Parent terms: is a trichohepatoenteric syndrome
